E2F2 (E2F transcription factor 2)
Homo sapiens, ChEA3 tissue library, adipose

Content: genes co-expressed with the factor in samples of this tissue

Co-expressed genes (300):
ESCO2, KIF18B, PCLAF, CENPK, SPC24, NEK2, KNTC1, CHAF1B, POLQ, FANCA, ESPL1, FBXO43, ECT2, HELLS, MCM4, RBL1, NEIL3, ARHGAP22, CIT, BLM, PRR11, BRIP1, TICRR, FIRRM, HJURP,
DNMT1, CDT1, KNL1, KIF14, ORC1, MKI67, PIF1, TONSL, DTL, RAD54L, FBXO5, SKA1, GTSE1, KIF24, KIF11, ATAD2, MCM2, HASPIN, CHEK2, E2F8, MTBP, KIFC1, FOXM1, POLA2, TROAP,
GINS1, BRCA2, GINS2, ORAI2, CDC6, CENPM, CENPF, KIF18A, ANLN, BUB1, FANCI, ERCC6L, SPAG5, CKAP2L, PAK1, NCAPG, KIF15, FAM111B, TTK, PDE4C, SPRED3, NCAPD2, GNG4, MELK, KIF2C,
CHEK1, KIF23, ARHGAP11A, PLK1, SKA3, SACK1D, MCM10, TPX2, DEPDC1, LMNB1, HMMR, TLCD3B, PRC1, SIPA1L3, CDCA2, PBK, CEP55, ASPM, CCNB2, FBXL18, GPR3, PRR19, CCDC150, EXO1, POLE2,
TRIP13, KIF4A, ZNF365, GMPS, TOP2A, CBX5, AP1S3, ZNF367, INCENP, MSH6, UBE2C, PKMYT1, CIP2A, NSD2, TCF19, WDHD1, SPC25, EYA3, CDCA5, RP11-395C17.1, MYBL2, BCAS4, ASF1B, PIMREG, UHRF1,
LYPD5, RIBC2, FOXRED2, AURKA, SF3B3, CDC25C, CDCA8, PTTG1, MCM5, PLK4, GPRIN1, RFWD3, TK1, AGMAT, RPLP0P2, ZNF724, RAD51, CENPE, POLR1G, CCNA2, KCTD19, CDK1, PTGES3L, TYMS, NCAPD3,
RPL39L, ASB18, KIF20A, SHCBP1, TACC3, CKAP5, GABRQ, HAP1, CENPA, GMEB1, MAST1, MAP3K15, NIBAN3, SPIRE2, CDC25A, SLC9A7, KPNA2, RAD51AP1, SGO2, CENPU, POLE, FAM227A, RP11-382D8.5, POLA1, IZUMO2,
E2F1, ACBD7, MSANTD1, EXOSC2, CSE1L, WDR54, LMNB2, ALK, RRM2, SEH1L, DEPDC1B, DIAPH3, AC110926.4, ZNF556, DLGAP5, MOBP, MDS2, NUF2, TEX10, CTC-539A10.7, C2orf81, SLC13A5, NAV3, EME1, PRKDC,
CDH8, GPR82, PEX26, STAC2, ARL10, SLC35E3, RP11-231P20.2, TNFRSF9, RAD18, MYO19, HMGB1P39, ZWINT, CDC45, TMEM52B, DBF4B, CRX, MAD2L1, HTR1D, ANKLE2, NUSAP1, FAM169BP, FCAR, SLC5A5, KIF20B, UBE2T,
FAXC, SLC30A3, NIPAL1, BARD1, SLC26A8, NCMAP, CACNG8, DNAJC10, TFPI, HAMP, CYP3A43, CDC20, TMEM145, FUT8, CFAP74, CENPO, GSG1, SDC1, GPR26, ST3GAL2, HELB, CENPL, RHBG, CTB-134H23.3, P2RX5-TAX1BP3,
AP005901.1, MROH7, ZNF774, RP5-1000K24.2, CSMD2, QTRT2, POLR3A, RP11-240B13.2, GJC1, SFT2D2, CDCA4, AKR1D1, C2CD3, SH2D3A, RNFT2, PCDH11Y, ELOCP33, CFAP54, PCDHA9, KCNA7, HHLA1, CYP8B1, TRERF1, TUBB4A, STRC,
SYNJ2, VSIG1, AL023806.1, DCBLD2, ITPR3, NEDD4, NOS1, SULT1B1, FUT3, NTSR1, C13orf42, SNCB, LRRC37A9P, CA5A, CDCA7, POU2AF1, HOXB13, MCM8, PROSER3, DPY19L2P2, ZNF681, CEACAM22P, SPATS2, ZGRF1, MCF2L2
